microRNA: hsa-miR-380-3p
Species: Homo sapiens
Database: ENCORI (starBase), predicted sites supported by Argonaute CLIP-seq

Targets (1579):
DFFA, RUFY2, ACBD3, SLC38A2, N4BP2, RNF44, MDM2, STARD4, APC, ABI2, OSBPL1A, TRIM33, MANEA, PHF6, ZNF207, TFPI, EXOC5, MTREX, RBM12B, FYN, PKP4, HOXB7, ARK2N, CCSER2, LMLN,
NCOA4, OTUD4, PSD3, TCF4, CASQ2, QSER1, RSL24D1, STARD3, GJA1, MAGI1, EED, VPS26A, THSD4, XIAP, DNMBP, DVL3, EPG5, IPO7, RLF, TP53, SLC11A2, IGFBP1, PPFIA2, HIF1A, FCHO2,
AHR, OGT, TCAIM, TMEM245, PALM2AKAP2, AGPS, VCF1, SEPTIN9, GLS, TP53INP1, ITM2A, ATP6V1G1, DSTYK, SLC5A3, SLC30A5, CDH20, RANBP2, GPR180, ACER3, OTULIN, TMX3, JARID2, LATS2, FZD3, SAV1,
RRAGD, NAB1, C6orf89, SYNE1, ATXN1, WDR26, SGPL1, IRF2BP2, HDIP1, TCIM, SLTM, POLR2M, KPNA4, ESYT2, BCAP29, PSME3, ZC3H13, GNPNAT1, OXR1, BRD10, SLC30A6, ETS2, BICRAL, AKAP11, FAM76B,
CPEB4, ADAM22, MS4A1, URB2, SCML1, KDM5A, NAA25, INPP4A, SLC16A1, IGF1R, ZMYM2, BEND3, HYCC2, USP37, LCORL, SNIP1, TVP23B, PGM1, TGFBR2, TSPAN13, SUB1, CDC14A, RBM26, PRDM13, SMCHD1,
ETF1, WDR37, DCUN1D3, CNN3, RGS5, THAP12, DENND11, EPS15, SLC7A11, CTBP2, STIM2, ZNF770, EIF4A3, NUCB2, TCEAL4, B4GALT6, PEX13, ASCC3, HACD2, AC004832.3, CCN2, EZR, MET, BKGD, CAMK2N1,
CYB561, CPEB3, PREX1, STK17B, AMOT, SRSF7, RGS4, AMMECR1, AASDHPPT, LAMP2, HOXA10, SGMS1, TFDP1, SUGP2, MTFP1, GID4, SMIM15, LIFR, CAMK4, EXOSC9, TNKS2, INO80D, ZNF518A, TNFSF9, SATB2,
PTPN11, DCTN4, PMAIP1, VMA21, HSP90B1, DNAJC10, PHF20L1, CHD6, KBTBD8, HSP90AA1, CDC42EP3, MED19, RBM15, TOR3A, SELENOF, CD59, PTGFRN, MEF2A, LSM1, ITGA2, FIGN, SFXN1, GOSR1, SAMD8, EDIL3,
PPP3R1, UNKL, GCC1, HMGN3, C4orf46, POFUT1, RIT1, PRDM2, NID1, CPLX1, PIP4K2B, DUS4L-BCAP29, AP3D1, DTL, KCNK1, DNAJB14, ZC3H12C, SDE2, GOLM2, CDH2, PBK, HIVEP2, FABP5, SCN1A, SERTAD2,
CHAMP1, FGFR1, MATR3, DFFB, DZIP1, BORA, METTL2A, PNPLA8, GTF3C4, SLC35D4, TOMM70, RRAGB, PMP22, TPD52, FAM135A, ZNF292, KMT2E, DYNC1LI2, CD164, EIF4G2, KIF1B, NPAT, TFAP4, TAF5L, PTX3,
KANK1, EFNB2, PEAK1, PLXNA1, FZD8, MYL12B, PPP4R2, CLDND1, AP1AR, DYRK1A, TMCC1, CLGN, KPNA5, VCPIP1, SPINDOC, HS2ST1, PPM1A, UBE2E1, ZNF280C, SPRY4, CHMP3, DCUN1D4, ZNF22, PDE8A, ITPR1,
PCNP, CALU, TIA1, MBNL2, SRPK2, MTR, MAPRE2, RAB12, TRAPPC6B, FOXK2, JMJD1C, CYRIA, BNIP2, NAV2, KLF3, BCL10, CLN6, UBE2R2, TMED2, TIMP2, TATDN2, SH3PXD2B, SYPL1, KBTBD6, CD109,
EPC1, APAF1, GOPC, SCML2, ZNF274, HTATIP2, LUC7L3, MTTP, OCRL, ZNF281, PCM1, ABCA1, NDEL1, DCAF12, PRC1, CAPN7, TMEM181, TGFBR1, ALG11, SLC60A1, PTBP3, TENT5C, ALG9, P4HA2, LAMA4,
SMURF2, LMO7, TRIM2, NMT1, TRMT2B, ARID5B, SPTY2D1, SHOC2, CAPZA1, RORA, DEK, RDX, XPO1, ST6GAL1, EMB, EIF2S1, IGF2, ZNF275, RPRD1B, YOD1, ATP6V1C1, MTMR2, ORC2, NUDT21, RC3H2,
KCMF1, SLC1A2, ATL3, CPSF6, TEX2, B2M, MTX3, SRP19, TRIM36, EAF1, PCMTD2, THUMPD1, CBX3, CHORDC1, CLIP1, SYNGR3, SVIP, SIK3, BACH1, NF1, PPP4R3A, ARHGAP21, TSNAX, ELOVL5, SMURF1,
SOCS1, CLSTN1, STYX, ZNF792, ARL6IP5, SLC6A6, ITM2B, TDG, SULF2, SLAIN2, SLC39A10, MOB4, FGD6, YIPF4, BLTP3A, GLRB, PC, PTAR1, ARL4A, PDCD10, HECA, JMY, LMBR1L, RFX7, EEA1,
SH3PXD2A, ZFHX4, RAP2A, CTNND1, TSC1, COPS2, CENPH, SLC30A1, AC015813.2, ACSL4, ARV1, REST, MEX3C, POGLUT3, PPP1R15B, TMEM167B, AGPAT3, PI15, IL1RAP, TSHZ1, CEP112, SYT4, AKAP9, FZD6, SNTB2,
USP31, PTEN, SPIN4, NPM3, IGFBP5, AKAP12, ASXL1, CREBZF, CPNE3, CROT, MRPS10, WAC, IPMK, FOXN2, CDC7, RPIA, FYTTD1, TASOR2, SRSF1, PDGFA, ARHGAP5, MTMR9, TRIM25, SEPHS1, DOCK9,
RIMKLB, SOX12, AP2A1, MIDEAS, CREB5, ZFYVE16, RUNX1, ITGAV, ANKRD12, AC132217.2, LPCAT2, ING5, ZBTB38, TMED9, LY75, LANCL1, ARHGAP29, IFNAR1, ZNRF3, CENPQ, RAN, SNX16, SNAPIN, ARHGEF12, STC1,
TNFRSF10D, XRCC5, CNOT2, BCAT1, CHD2, CXCL3, HMGCS1, HAUS5, TSPAN7, KLHL24, BPNT2, ARF3, EXTL3, PWWP2A, CPEB2, SERP1, FMNL2, DLD, ZBED4, SLC12A2, ZNF557, SPRYD3, KAT6A, RAB8B, NOVA1,
RBM7, ATAD1, PI4K2B, ARFGEF3, SUCO, BCLAF1, MINDY2, SAMD4A, SIK1, F11R, C2orf69, NEFL, DBNDD2, LNPK, SMG1, CPNE8, TMEM168, INSIG1, SYS1-DBNDD2, KCTD12, ZFY, NKTR, GCOM1, SOWAHC, ADAM9,
TMED10, C10orf88, PNPT1, CEP192, AP001931.2, IMPACT, USP14, KLHL15, IRS2, KBTBD2, ANP32B, UBE3A, MARK2, SPRYD7, SIKE1, KRIT1, MOB1B, NUFIP2, CYFIP2, UHRF2, CAVIN2, ERMN, HNRNPC, PPFIBP1, VAT1,
SC5D, SLC38A1, GNA13, NPLOC4, TRIAP1, TGOLN2, VPS26B, FRMD5, SLC33A1, NHLRC3, RAB21, SLC25A36, RUFY1, PTPN1, BCL7A, SCAF11, PAQR3, KATNBL1, EMC4, BOD1, SPOCK3, LIN28B, OPA1, PDZD11, CDK17,
TSN, PPP2R5C, BNIP3L, KLF12, CCNT2, ZYG11B, ELF2, DCUN1D5, LRRC58, ATG5, PCLO, LGALSL, MGA, MRTFB, VCPKMT, CD93, TNRC6B, BMI1, WDR82, UBXN2B, NAA16, MIGA1, FGF5, MKRN3, BAZ2B,
TSLIG3A, DR1, CCSAP, BMP2, G3BP1, SACS, FXR1, NUP58, SYNJ2BP, NCBP1, LNPEP, CDCA4, ZNF652, LMNB2, CTTNBP2NL, RAD1, CEP350, DCAF8, LRIF1, MECP2, ING1, OPN3, ATAD2B, PLAGL1, SMIM14,
STAU2, DDX21, APPL1, OBI1, BLOC1S6, ENPP5, UBR1, GABPA, RNF38, SS18L1, HNRNPR, MAPK1, TLK1, PDE5A, CHUK, FAM13A, FOXK1, ATL2, NRP1, CNOT4, SCD, ATP13A3, PHLDA1, NHS, CACNB4,
URI1, STXBP6, ACTN2, RAI1, LONRF1, ABI1, XRN1, MAPRE1, GNAI1, WWP1, UTY, SPCS3, UBE2A, CCDC47, SCARB2, SNRNP27, ABHD13, KDM3B, YAP1, STK26, LYSMD3, SECISBP2L, REEP3, ACVR2B, WASHC4,
LUC7L2, NADK, MAP1B, MAP3K2, CSRNP3, SACK1F, HERC2, WASL, SOAT1, PCLAF, ARPC5, BCLAF3, PRKDC, RREB1, CSNK1A1, SH2B3, PRRG1, PANK3, ASPH, RASSF8, CMTM6, EEF2K, MGAT2, AZI2, SPRED1,
NAA50, TMEM41B, EIF2AK2, BROX, TMEM107, ARL15, ANAPC16, UHRF1, PAIP1, EP300, USP46, RICTOR, PPIP5K2, MARCHF5, RNF213, TBC1D4, PIP4K2A, TBL1XR1, EEF1AKMT2, RFK, MTDH, NECTIN1, CXADR, SEC16A, FCF1,
TM9SF3, ATXN2L, EML1, ATP8B2, ATRX, UEVLD, CHD1, HHIP, CDK19, STX6, SGPP1, PNKD, FBXO30, DUSP10, ZBTB21, TOR1AIP1, CMTM4, FBXL20, LARP1, ERCC6L2, ZFX, TMED5, CALD1, LAPTM4A, CLASP2,
SMNDC1, MGAT4C, USP28, ZFR, AMD1, DNTTIP2, OVOL1, ORC4, WDR44, ELAVL2, GNG12, INHBA, FADS1, TOMM20, ZBTB18, RAPH1, MIMS2, H3C10, AMOTL1, CERT1, THAP1, NUDT11, HIPK3, PIGM, DIDO1,
COG6, RARG, SLC2A3, DEGS1, SDCBP, MSANTD4, ACADM, FMR1, COL5A1, SFRP1, PPTC7, RYBP, DIPK2A, SUPT7L, ILF2, CTDSPL2, BMPR2, STAG2, TBC1D14, SP1, RBM12, NSUN3, SACK1D, MPHOSPH6, MLLT3,
ISOC1, TBCA, BLOC1S5-TXNDC5, MAN1A2, SEC23A, ITSN1, HELZ, AGO4, ABCA5, PPARGC1B, PDIA6, PAG1, MGAT4A, PPP1R8, GOLPH3, TBC1D10B, SLC40A1, DGCR2, PDE4DIP, MME, SERPINB9, SNX10, DMXL1, ABCF2, NDUFS1,
THUMPD3, RAB11FIP2, ADPGK, TEAD1, PTMA, SOX18, RGS7BP, PPP1R3B, MYCBP2, VPS35L, SLC39A8, FAM167A, INSIG2, ATP6AP2, PRDM1, ARG1, PTPRE, THBS1, PLPPR4, PHF13, SPRING1, SNX30, LARP4B, SMAD1, KPNA6,
ZBTB44, ACTR2, SYNJ1, PELO, TMT1A, DCBLD1, MTUS1, ELMO1, GLO1, MYO10, ZNF264, ZDHHC7, OXCT1, BRWD1, ZNF566, SMAD5, FNDC3A, MICU3, ELAVL1, DDAH1, PPM1B, CDC6, SLC7A2, ROCK1, VAMP2,
SHC1, WDR45B, CGNL1, U2SURP, IDH3A, RNF111, CACUL1, BIRC6, UBN2, SLC1A4, POLR1F, MYSM1, G3BP2, TARDBP, SPEN, QKI, NTRK2, HTATSF1, TMEM263, TFAM, CHMP5, TOR1A, ERBB4, ELOVL7, ZFAND5,
PLAUR, SLC6A15, ZBTB10, ARRDC3, GRM3, NEO1, SAXO6, HSPA4L, PMP2, ZNF217, VPS13B, SH3BGRL2, RPRD2, SUN1, PRKCI, REEP5, CILK1, ZCCHC10, L2HGDH, ATP6V1H, EDC3, SUZ12, NIPA1, TSLIG2, DPY19L1,
TMF1, ETNK1, ARMC1, CBL, LRR1, CCT5, NAP1L1, HSPA13, USP1, BTBD7, CDC50A, MED28, KRAS, MAP2, MGST3, TVP23C, NCS1, TRIM71, NFAT5, FOXO1, PRKAR1A, DGKE, LIN7C, GLCCI1, KLHL42,
KLF9, DTD2, NUCKS1, NETO1, CCNJ, FNBP1L, C21orf91, TMEM33, C3orf38, PRR7, FBXO33, PTGES3, ZBTB33, PRKAA1, DPY19L4, MCM10, ZNF24, SPCS2, ATOSA, GPR63, TRPS1, RAD21, TEC, CYTL1, PXYLP1,
ARL6IP6, PHC3, SLK, PALS1, PRKACB, HNRNPA3, MAP1LC3B, LPGAT1, WASF1, EXTL2, KMT2A, NRCAM, THRB, ARLN, FBXO32, INTS8, LARP4, FILIP1L, AC011462.1, DLG1, TTN, ACAP2, VCP, HMGA2, RNF145,
MYO6, TMTC3, MAN1A1, BCL2, RPS6KA3, HSPA4, PLN, GNB4, PEG10, KIF1A, CCNG2, TNPO1, PURA, RAB3GAP2, ARPP19, ZBTB6, ATP2B1, TMX1, CCNG1, AP000295.1, PSMA4, TNFRSF10B, WDR75, POPDC1, RFX3,
VPS13A, GALNT2, CHP1, MTX2, RPRD1A, RGMB, PICALM, B4GALT5, SGCE, MAPK8, TULP4, MEGF10, CREBRF, FN1, STAT1, HOMER1, TMEM170B, SLC25A24, BPTF, MRE11, BICD2, CSNK1G3, PARVA, ESR1, RHOB,
SGMS2, MMRN1, SOCS6, ATP11C, MAP3K20, TNC, SSX2IP, GBP4, TMOD3, WNK1, MAP3K21, ZNF609, GALNT1, MZT1, FRMD4B, CNOT8, TCERG1, METAP1, ARHGEF3, YTHDC2, LAMC1, MED14, VGLL3, TIAL1, PMEPA1,
IPCEF1, NEDD4L, CREB3L2, MTMR12, ECT2, GALNT4, LYRM7, MYO5B, EPC2, ERAP2, CHIC1, HIC2, TENM3, RRP1B, DNAJA2, LYSMD2, SKIL, RFC3, SNAI2, PAX9, CDK6, SRGN, TCF7L2, RPS27L, KIF20B,
MCL1, KIF11, ITGA6, ZNF148, FAM174A, LCOR, NRIP1, PON2, FOXA1, LEPROTL1, FRYL, MDFIC, CHMP2B, WSB2, COL8A1, CACNA2D1, ZEB2, EMSY, ARID3B, SLC6A9, MTPN, CEBPG, PDZD8, NLGN1, SMPDL3A,
ZNF449, PPP2R3A, ANKRD17, RBBP6, GNPDA2, TNFSF18, APP, FRMD6, MAFG, INPP5K, GLRX3, UBE3C, UGDH, PM20D2, EPB41L1, RIMOC1, RNF114, NRAS, LDOC1, RTL8A, PAWR, EIF4H, GABRG2, PAK2, STOX2,
CCDC186, EFR3A, FNIP1, BST1, TFG, PHTF2, SLC2A14, NCOA3, RSRC2, CHD9, RNF11, KLHL5, PTN, PSIP1, FAM20B, H3-3B, IFNAR2, EIF4EBP2, TMEM167A, LMAN1, PRKAR2B, HMGCR, SUGT1, ZNF507, MIER1,
TP53INP2, POLR3G, LRRC8A, ZDHHC17, PPP1R12A, GORASP2, HP1BP3, ID4, MAP3K1, AFAP1L1, ANLN, PPIL1, DICER1, TMEM43, ICMT, CCND2, LPP, DDX17, NAMPT, PRKAA2, RAC1, SFPQ, RECK, MAP9, ITGB8,
PSMD10, PPP6R3, TET2, PARM1, CDC42BPA, C5orf24, GNG2, AC005520.1, PLSCR4, PHLPP1, CHL1, SLC9A6, PAFAH1B1, TMEM87B, KMT5A, OSBPL8, ENTPD1, FBXO45, APOL6, ZNF460, APOOL, TMED7, DYRK2, AZIN1, RDH11,
ERO1A, MRPL42, SOCS4, MBTD1, KIF3A, TXNDC5, TOB2, CANX, NIPA2, RCOR1, RPS6KB1, GATAD2B, VSNL1, EQTN, TRIM37, DDIT4L, GALNT7, TRAM1, SH2B1, GHITM, DUSP1, CREB1, MPZL2, NET1, RABGAP1,
ZNF678, FNDC3B, PUM2, USP3, SETD7, UBE2D1, ATP2A2, CSPP1, PHF3, ATP10D, ADSS2, GFPT1, GK, PPP1CB, CCDC88A, RAPGEF2, HIGD2A, CD46, E2F7, BUB3, EIF4A1, CAND1, NFIX, YTHDF3, RANBP3,
DDIT4, STAU1, JPT2, MYOZ2, ADD1, RAD23B, MAT2B, SIX4, F2R, FAM217B, KMT2C, PIGC, OSTM1, GSKIP, LYPLA1, TMEM47, SRI, PPP1R2, AP1G1, KIF2A, ORMDL1, STX11, CD55, DPYSL3, CASP2,
ZBTB34, RAD51AP1, NR5A2, STX7, RERE, SERBP1, SMARCAD1, CTDSPL, CEP55, GABRA1, RBMS1, SLC25A4, PBRM1, SLC4A7, NETO2, FAT3, ANP32E, FBXL12, CCNL2, MEF2D, SNTB1, NHLRC2, ADAMTS1, NECAP1, FLRT2,
SEMA6D, ZNF410, MAP4K5, HLA-DQA1, HIPK1, TOB1, NFIB, HNRNPU, SUMO2, NUS1, MORC3, TADA2B, BLTP3B, GPATCH2L, RPL19, EIF1B, CBX5, SKIDA1, ZFP1, DDX18, ATP11A, DESI1, WDR12, ZNF711, DCP2,
RIF1, PAPOLG, ZKSCAN8, POC1B-GALNT4, IER3IP1, ZNF503, ZNG1A, TMOD2, UBE2D3, STOM, CCDC174, COX20, C2CD5, NT5E, UHMK1, ESYT1, MYO5A, ANXA5, RAB11FIP1, KLHL2, EMP1, CHRAC1, WWTR1, IL10RB, IKZF2,
MEF2C, SERPINB8, OSGIN2, LCLAT1, AKAP5, CEACAM6, TMEM106B, NOL12, EIF5B, PKD2, YLPM1, AGTPBP1, RC3H1, GOLGA4, YPEL5, BDNF, ACKR3, BCL11A, NCOA7, KLHL20, CBFB, CMPK1, UBE2K, OGFOD1, PDLIM5,
ZDHHC23, SSH2, GCNT2, ATP1B3, ZNF106, ABHD6, UQCRB, TRIP10, RASD1, AGFG1, RAB9A, PIK3C2A, LYPD6, YIPF5, PCNX4, SHANK2, RND3, MAP3K4, PLPP6, FAR1, PSMD7, TMEM65, HOXA3, AL135905.2, PTP4A1,
RASSF5, TLCD5, SCAMP1, TNKS, LRRC40, SLC71A2, TTBK2, MKLN1, PDPR, TPBG, COBLL1, SESTD1, VPS37D, PJA2, PDK4, LRCH2, F2RL1, SEPTIN10, LTV1, AVL9, IRF4, RAB18, HIPK2, IDE, H2AJ,
FKBP14, FRMD4A, UACA, ELK4, STEAP2, CLDN11, ZFHX3, GPAM, VAMP3, SNRK, ARID4B, WDFY1, API5, MRPL3, BMP2K, ZFP91, DYNC1I1, MAP4K3, PEA15, TENT4B, ERLIN1, NMD3, CEP170, NSUN2, BCOR,
COMMD8, RAB5B, RAB8A, PRP4K, PER3, ZBTB11, NR3C1, LDB3, EPB41, BACE1, RNF144B, PFN2, ADM, ERRFI1, DCLRE1B, HERC1, CNOT6, PGAP1, ZRANB2, GNAI3, SCN2A, CADM1, RIDA, PRPSAP1, G2E3,
ERI1, UBE2V2, CLASP1, ZNF12, UBE4A, DPPA4, NABP1, SUV39H2, ATG12, EIF4E, KCNMA1, BTG1, MBNL1, CDV3, WDR36, PURB, IKBIP, USP53, LOX, MALT1, ZNFX1, TCEAL9, BAALC, IDH1, FAT1,
KIDINS220, ZKSCAN2, ALAD, MTMR6, RASA1, RAB23, SP3, URGCP, UTRN, GJC1, LMBRD2, CAV2, STEAP3, H2AZ2, PABPC4L, PEX3, KDM6A, CPSF7, CERS6, PRLR, LAT2, CHSY1, SNX2, UBE2Q2, UBTD2,
UBR7, SAMTOR, MBNL3, OCIAD1, UTP14C, SNX27, GMPR2, EIF5, NFATC2IP, RBSN, ITGB1, WWC2, FBXO21, VTA1, GADD45A, SPPL2A, PNRC1, UBE2D2, DCPH1, PPIL4, BCKDHA, SLC10A7, GINS1, NDFIP2, ABCC10,
RANBP9, PPP2R1B, FBN1, TPPP
